microRNA set: regulation of interleukin-10 production (GO:0032653)
Species: Homo sapiens
Database: miEAA, GO Annotations indirect mature

microRNAs (66):
hsa-miR-1250-3p hsa-miR-548av-5p hsa-miR-548au-5p hsa-miR-22-5p hsa-miR-548aq-5p hsa-miR-3148 hsa-miR-548a-5p hsa-miR-6832-3p hsa-miR-335-3p hsa-miR-548ay-5p hsa-miR-17-5p hsa-miR-6792-5p hsa-miR-548bb-5p hsa-miR-5696 hsa-miR-548ap-5p hsa-miR-548j-5p hsa-miR-627-3p hsa-miR-505-3p hsa-miR-3978 hsa-miR-20a-5p hsa-miR-6875-3p hsa-miR-93-5p hsa-miR-5006-3p hsa-miR-548ar-5p hsa-miR-141-5p
hsa-miR-8054 hsa-miR-548i hsa-miR-3613-3p hsa-miR-548h-5p hsa-miR-548c-5p hsa-miR-559 hsa-miR-211-5p hsa-miR-5590-3p hsa-miR-548o-5p hsa-miR-548ae-5p hsa-miR-548w hsa-miR-4756-3p hsa-miR-519d-3p hsa-miR-142-5p hsa-miR-502-5p hsa-miR-153-5p hsa-miR-664b-3p hsa-miR-6124 hsa-miR-4755-5p hsa-miR-4708-5p hsa-miR-548ab hsa-miR-548y hsa-miR-548ad-5p hsa-miR-548ak hsa-miR-548d-5p
hsa-miR-548am-5p hsa-miR-623 hsa-miR-204-5p hsa-miR-548b-5p hsa-miR-20b-5p hsa-miR-148a-5p hsa-miR-579-3p hsa-miR-548k hsa-miR-106b-5p hsa-miR-5692a hsa-miR-5584-3p hsa-miR-192-5p hsa-miR-21-5p hsa-miR-548l hsa-miR-548as-5p hsa-miR-625-3p
